microRNA set: intrahepatic bile duct development (GO:0035622)
Species: Mus musculus
Database: miEAA, GO Annotations indirect mature

microRNAs (8):
- mmu-miR-343
- mmu-miR-202-3p
- mmu-miR-712-5p
- mmu-miR-202-5p
- mmu-miR-124-3p
- mmu-miR-3473c
- mmu-miR-145a-5p
- mmu-miR-124-5p
